Phenotype: filamentous growth: abnormal
Species: Candida albicans SC5314
Database: Candida Genome Database phenotype annotations
Description: Growth in a threadlike, filamentous shape.

Genes whose perturbation gives this phenotype (86):
- CSC25 (Ras family guanine nucleotide exchange factor): unspecified, heterozygous diploid, classical genetics, transposon insertion proximal to, but not within, the ORF PMID:12773383
- UBR1 (E3 ubiquitin-protein ligase): unspecified, heterozygous diploid, classical genetics, solid Spider medium or solid YEPD plus serum, decreased or increased filamentous growth, depending on the allele; transposon insertion proximal to PMID:12773383
- UME6 (Zn(II)2Cys6 transcription factor UME6): null, homozygous diploid, classical genetics, Spider, Lee's, neutral pH, or serum media, or in mouse kidne, filaments are short PMID:18216277; null, heterozygous diploid, classical genetics, filamentation defect is less severe than that of homozygous null mutant PMID:18216277
- BCY1 (cAMP-dependent protein kinase regulatory subunit): null, homozygous diploid, classical genetics PMID:28105026; null, heterozygous diploid, classical genetics, cells germinate as a mixture of hyphae and pseudohyphae PMID:19391100
- CDC42 (Rho family GTPase): repressible, heterozygous diploid, classical genetics, subtle defect in agar-embedded growth; shorter filaments than wild-type PMID:16467473
- MVB12 (Mvb12p): null, homozygous diploid, classical genetics, shortened peripheral filaments around colony edge PMID:20581294
- NSL1: repressible, homozygous diploid, large-scale survey, repressible conditions, abnormal filamentation in the absence of an inducer PMID:34764269
- SSN6 (transcription regulator): null, homozygous diploid, classical genetics, mutant forms pseudohyphae with abnormal stubby morphology under conditions where wild type grows in  PMID:12581357
- FAB1 (1-phosphatidylinositol-3-phosphate 5-kinase): repressible, heterozygous diploid, classical genetics, agar-slide cultures with serum, forms pseudohyphae instead of true hyphae PMID:19040629
- NNF1: repressible, homozygous diploid, large-scale survey, repressible conditions, abnormal filamentation in the absence of an inducer PMID:34764269
- HOG1 (mitogen-activated protein kinase): null, homozygous diploid, classical genetics, displays hyphal and pseudohyphal growth under noninducing conditions PMID:16339080
- PEP8 (retromer subunit): unspecified, heterozygous diploid, classical genetics, transposon insertion proximal to, but not within, the ORF PMID:12773383
- CDC5 (polo kinase): repressible, heterozygous diploid, classical genetics, determinate filamentation (filaments form and die) PMID:12802083
- BUD2 (Bud2p): null, homozygous diploid, classical genetics, solid milk-Tween, embedded in agar, solid or liquid serum me, pseudohyphal growth under conditions that support wild-type hyphal growth; hyphal branching from ran PMID:16002653
- RSR1 (Ras family GTPase): null, homozygous diploid, classical genetics, solid milk-Tween medium; embedded in agar; solid or liquid s, pseudohyphal growth occurs under conditions that support wild-type hyphal growth; hyphae branch from PMID:16002653
- HSP90 (Hsp90 family chaperone): repressible, heterozygous diploid, classical genetics PMID:22090345
- PMR1 (Ca(2+)/Mn(2+)-transporting P-type ATPase): null, homozygous diploid, classical genetics, solid Spider medium, filamentation is delayed PMID:15843378
- CDC12 (septin): conditional, heterozygous diploid, classical genetics, elevated temperatures PMID:22886998
- TRR1 (thioredoxin-disulfide reductase): repressible, heterozygous diploid, classical genetics, under repression, dysregulated filamentation at pH 5 and pH 7 PMID:42574622
- NRG1 (Nrg1p): null, homozygous diploid, classical genetics, constitutive filamentation PMID:15554973; null, homozygous diploid, classical genetics, YPD medium at 30 deg C, constitutive filamentous growth PMID:12060662; null, homozygous diploid, classical genetics, filamentation is insensitive to farnesol PMID:18424510
- MCM1 (transcription factor): repressible, heterozygous diploid, classical genetics, rapid induction of pseudohyphae, followed by hyphae-like structures PMID:12581351
- PMA1 (H(+)-exporting P2-type ATPase): reduction of function, heterozygous diploid, classical genetics PMID:31143168
- BCR1 (transcription factor BCR1): null, homozygous diploid, classical genetics, solid Spider medium PMID:19779551
- DRS2: null, homozygous diploid, classical genetics, mutant shows disrupted polarized growth PMID:36516161
- DOA1 (Doa1p): null, homozygous diploid, classical genetics, liquid SD medium, mixture of pseudohyphae and true hyphae PMID:17379712
- DUN1 (serine/threonine protein kinase): null, homozygous diploid, classical genetics, mutant has impaired bud development, with shorter buds than wild type PMID:38921373
- CDC14 (phosphoprotein phosphatase): null, homozygous diploid, classical genetics PMID:16507592
- HOS2 (histone deacetylase): null, homozygous diploid, classical genetics, MTL a/a opaque cells, Lee's agar plates, wrinkled colonies composed of mostly pseudohyphal structures PMID:20485517
- RVS167 (amphiphysin): null, homozygous diploid, classical genetics, solid medium with 4% serum PMID:19596778
- SPC19 (Spc19p): repressible, homozygous diploid, large-scale survey, repressible conditions, abnormal filamentation in the absence of an inducer PMID:34764269
- GCN4 (amino acid starvation-responsive transcription factor): null, homozygous diploid, classical genetics, filamentous growth is not induced by amino acid starvation PMID:12374745; overexpression, heterozygous diploid, classical genetics, filamentous growth is constitutive PMID:12374745
- DEF1 (Def1p): null, homozygous diploid, classical genetics, produces budding filaments, the budding of yeast cells from the initial filaments PMID:21512583
- DAD4 (Dad4p): repressible, homozygous diploid, large-scale survey, repressible conditions, abnormal filamentation in the absence of an inducer PMID:34764269
- RVS161 (amphiphysin-like protein): null, homozygous diploid, classical genetics, solid medium with 4% serum PMID:19596778
- CSR1 (Csr1p): null, homozygous diploid, classical genetics PMID:18309267; null, heterozygous diploid, classical genetics, solid Spider medium, decreased filamentation in the central part of the colony, with wild-type peripheral hyphae; heteroz PMID:12773383; unspecified, heterozygous diploid, classical genetics, solid Spider medium, increased or decreased filamentous growth, depending on the allele; heterozygous transposon insertio PMID:12773383
- KRP1: repressible, homozygous diploid, large-scale survey, abnormal filamentation in the absence of an inducer PMID:34764269
- EFG1 (KilA-N domain-containing central transcriptional regulator EFG1): overexpression, heterozygous diploid, classical genetics, SCAA medium, hyperfilamentation and pseudohyphal growth observed PMID:11290709
- FGR45: unspecified, heterozygous diploid, classical genetics, solid Spider medium or solid YEPD plus serum, decreased or increased filamentous growth, depending on the allele; transposon insertion proximal to PMID:12773383
- SPC34 (Spc34p): repressible, homozygous diploid, large-scale survey, repressible conditions, abnormal filamentation in the absence of an inducer PMID:34764269
- VPS4 (AAA family ATPase): null, homozygous diploid, classical genetics PMID:20581294; null, homozygous diploid, classical genetics, increased frequency of branching, characteristic of class E vacuolar mutants PMID:19819358
- URA3 (orotidine-5'-phosphate decarboxylase): misexpression, heterozygous diploid, classical genetics, defect had originally been attributed to mutation of HWP1 PMID:15817775
- ASK1 (Ask1p): repressible, homozygous diploid, large-scale survey, repressible conditions, abnormal filamentation in the absence of an inducer PMID:34764269
- VPS16 (tethering complex subunit): repressible, heterozygous diploid, classical genetics, agar-slide cultures with serum, forms pseudohyphae instead of true hyphae PMID:19040629
- CDC11 (septin): null, homozygous diploid, classical genetics, curved, kinked filaments PMID:16002645
- DAM1 (Dam1p): repressible, homozygous diploid, large-scale survey, repressible conditions, abnormal filamentation in the absence of an inducer PMID:34764269
- OCH1 (Och1p): null, homozygous diploid, classical genetics, hyphal induction by pH or temperature in Lee's or RPMI 1640 , mixed hyphae and pseudohyphae PMID:16263704
- VAC7 (Vac7p): repressible, heterozygous diploid, classical genetics, agar-slide cultures with serum, forms pseudohyphae instead of true hyphae PMID:19040629
- RFG1 (HMG domain-containing transcriptional repressor): null, homozygous diploid, classical genetics, YPD medium at 30 deg C, constitutive filamentous growth PMID:12060662
- DAD3 (Dad3p): repressible, homozygous diploid, large-scale survey, repressible conditions, abnormal filamentation in the absence of an inducer PMID:34764269
- CDC4 (SCF ubiquitin ligase complex subunit): repressible, heterozygous diploid, classical genetics PMID:16228290
- CTR9: null, homozygous diploid, classical genetics, SC -Met, fails to form filaments under inducing conditions in the absence of methionine PMID:39316797
- UBI4 (ubiquitin): repressible, heterozygous diploid, classical genetics, induction of hyphal and pseudohyphal growth PMID:12742065
- PES1 (mRNA-binding ribosome synthesis protein): overexpression, homozygous diploid, classical genetics, increased lateral yeast formation during in vivo infection PMID:38501830; repressible, heterozygous diploid, classical genetics, abolished lateral yeast growth (filament-to-yeast switching) PMID:19075239
- KAR3 (Kar3p): null, homozygous diploid, classical genetics, hyphal-inducing conditions, mostly pseudohyphae are formed PMID:18586948
- ZCF11 (Zcf11p): unspecified, heterozygous diploid, classical genetics, transposon insertion proximal to, but not within, the ORF PMID:12773383
- ENP1 (snoRNA-binding rRNA-processing protein): null, heterozygous diploid, classical genetics, solid Spider medium or solid YEPD plus serum, increased or decreased filamentous growth, depending on the allele and medium; heterozygous transpos PMID:12773383
- RBD1 (Rbd1p): null, homozygous diploid, classical genetics, solid Spider medium at 30 deg C, increased peripheral filamentation, and decreased central area of colony PMID:15701792; null, heterozygous diploid, classical genetics, solid Spider medium at 30 deg C, increased peripheral filamentation, and decreased central area of colony; phenotype is intermediate  PMID:15701792
- IRE1 (bifunctional endoribonuclease/protein kinase): overexpression, homozygous diploid, classical genetics, under non-repressive conditions, overexpression inhibits wrinkly colony formation on solid Spider medium PMID:36879823; repressible, homozygous diploid, classical genetics, under repressive conditions, repression impairs filamentation in liquid Spider medium PMID:36879823
- HSK3 (Hsk3p): repressible, homozygous diploid, large-scale survey, repressible conditions, abnormal filamentation in the absence of an inducer PMID:34764269
- SET3 (histone-binding protein): null, heterozygous diploid, classical genetics, solid Spider medium or solid YEPD plus serum, increased or decreased filamentous growth, depending on the allele and medium; heterozygous transpos PMID:12773383; null, homozygous diploid, classical genetics, MTL a/a opaque cells, Lee's agar plates, wrinkled colonies composed of mostly pseudohyphal structures PMID:20485517
- TPK2 (cAMP-dependent protein kinase catalytic subunit): null, homozygous diploid, classical genetics, forms shortened filaments PMID:37039635
- BMH1 (14-3-3 family protein): unspecified, heterozygous diploid, classical genetics, several point mutations tested; mutants exhibit varying filamentation defects PMID:15184577
- DUO1 (Duo1p): repressible, homozygous diploid, large-scale survey, repressible conditions, abnormal filamentation in the absence of an inducer PMID:34764269
- RAD52 (recombinase): null, homozygous diploid, classical genetics, mixture of elongated pseudohyphae and true hyphae PMID:16468988
- FGR15 (Fgr15p): unspecified, heterozygous diploid, classical genetics, solid Spider medium, increased or decreased filamentous growth, depending on the allele; heterozygous transposon insertio PMID:12773383
- YKT6 (palmitoyltransferase): repressible, heterozygous diploid, classical genetics, agar-slide cultures with serum, forms pseudohyphae instead of true hyphae PMID:19040629
- SGS1 (ATP-dependent DNA helicase): null, homozygous diploid, classical genetics, YEPD + uri agar at 30 degrees C, mutants produce wrinkled colonies with pseudohyphal-like cells PMID:21511048
- PHHB (4a-hydroxytetrahydrobiopterin dehydratase): null, heterozygous diploid, classical genetics, heterozygous transposon insertion PMID:12773383
- CAALFM_CR08430WA (uncharacterized protein): null, heterozygous diploid, classical genetics, solid Spider medium or solid YEPD plus serum, increased or decreased filamentous growth, depending on the allele and medium; heterozygous transpos PMID:12773383
- VAC8 (protein anchor): repressible, heterozygous diploid, classical genetics, agar-slide cultures with serum, forms pseudohyphae instead of true hyphae PMID:19040629
- TUP1 (chromatin-silencing transcriptional regulator): null, heterozygous diploid, classical genetics, solid Spider medium at 30 deg C, hyperfilamentous with increased pseudohyphae and decreased peripheral hyphae; phenotype is intermedi PMID:15701792; null, heterozygous diploid, classical genetics, farnesol suppresses haploinsufficiency with respect to filamentation PMID:18424510; null, homozygous diploid, classical genetics, unidirectional morphology transitions (hyphal to pseudohyphal to budding to pseudohyphal) PMID:12455984; 5 more
- SPT6 (chromatin-remodeling histone chaperone): null, heterozygous diploid, classical genetics, solid Spider medium or solid YEPD plus serum, increased filamentous growth (solid YEPD plus serum) or decreased filamentous growth (solid Spider m PMID:12773383
- NAP1 (histone chaperone): null, homozygous diploid, classical genetics PMID:24496790
- PHO23 (Pho23p): null, homozygous diploid, classical genetics PMID:36152022
- MTW1 (MIND complex subunit): repressible, homozygous diploid, large-scale survey, repressible conditions, abnormal filamentation in the absence of an inducer PMID:34764269
- KEL1 (Kel1p): null, homozygous diploid, classical genetics, solid M199 or Spider media, reduced filamentation ratio of colonies PMID:14500538
- BNI1 (formin): null, homozygous diploid, classical genetics, solid ammonium sulfate medium, does not display filamentous growth defect on all solid media PMID:15914538
- RIM8 (Rim8p): null, homozygous diploid, classical genetics, liquid M199 at pH 7.5, chains of yeast-form cells form PMID:10601209
- DAD2 (Dad2p): repressible, homozygous diploid, large-scale survey, repressible conditions, abnormal filamentation in the absence of an inducer PMID:34764269
- YHB1 (Yhb1p): null, homozygous diploid, classical genetics PMID:16030247
- PDE2 (3',5'-cyclic-nucleotide phosphodiesterase): null, homozygous diploid, classical genetics, filaments lack buds PMID:14617167
- VIP1: null, homozygous diploid, classical genetics PMID:33085539
- GCN5 (histone acetyltransferase): reduction of function, homozygous diploid, classical genetics, constitutive pseudohyphal morphology in both YPD but not FBS medium, in which short hyphae-like stru PMID:40795216; null, homozygous diploid, classical genetics, constitutive pseudohyphal morphology in both YPD and FBS media PMID:40795216
- NOT3 (CCR4-NOT core subunit): null, homozygous diploid, classical genetics, solid M199 or Spider media, reduced filamentation ratio of colonies PMID:14500538
- DAD1 (Dad1p): repressible, homozygous diploid, large-scale survey, repressible conditions, abnormal filamentation in the absence of an inducer PMID:34764269
- CDC10 (septin): null, homozygous diploid, classical genetics, curved, kinked filaments PMID:16002645
